Gene list: MFSD10
Species: Homo sapiens
Database: Harmonizome dataset Pathway Commons Protein-Protein Interactions
Description: major facilitator superfamily domain containing 10. This gene encodes a member of the major facilitator superfamily of transporter proteins. The encoded protein likely functions in efflux of organic anions, including the non-steroidal anti-inflammatory drugs indomethacin and diclofenac. Alternatively spliced transcript variants have been described. [provided by RefSeq, Mar 2009] (NCBI Entrez Gene Database, 10227)
Link: http://www.ncbi.nlm.nih.gov/gene/10227
Set type: interacting protein
Association: protein-protein associations from low-throughput or high-throughput protein-protein interaction data
Measurement: association by data aggregation

Genes (1):
UBC
